# regulation of asymmetric cell division (GO:0009786)

Organism: Caenorhabditis elegans
Source: WormEnrichr library Coexpression Predicted GO Biological Process 2018
Set type: genes predicted for the term from their co-expression with genes already linked to it

Genes (200):
afd-1, ain-1, ain-2, alg-2, arf-1, arr-1, atg-2, atg-4.1, bra-1, C17H11.6, C56E6.2, cam-1, cav-1, cbp-1, cdc-14, cdc-25.2, cdh-4, cdl-1, cdt-1, cec-4, ced-11, ceh-16, ceh-20, ceh-27, ceh-32,
ceh-36, ceh-43, ceh-6, cfz-2, chd-3, cht-1, cls-3, cnd-1, cnt-2, coh-1, copz-1, cpd-2, crb-1, csk-1, cst-1, cwn-1, cwn-2, cya-1, cyd-1, daf-1, daf-3, dct-1, dgn-1, dhhc-1, dhhc-10,
dlg-1, dnc-1, dpy-22, dpy-26, dpy-27, dsh-1, ebax-1, efn-4, egl-27, egl-46, elof-1, elt-1, epc-1, epg-2, epg-7, ergi-1, exc-4, eya-1, F14B4.1, F33H2.3, fox-1, gei-4, gex-2, git-1, gldi-4,
glit-1, gna-1, grdn-1, ham-1, ham-2, hbl-1, hel-1, hid-1, his-72, hlh-14, hlh-2, hmg-1.1, hmg-1.2, hmp-1, hrpa-1, hsp-3, hst-3.2, ina-1, jmjd-3.1, K11G12.6, kal-1, kin-32, klp-20, ldb-1, let-19,
let-413, let-418, let-526, let-60, lgg-1, lgl-1, lin-12, lin-32, lin-59, lin-66, lit-1, lnp-1, lrch-1, lsy-12, lsy-2, mab-20, madd-2, magi-1, mec-8, mel-11, mig-10, mig-13, mig-15, mig-2, mls-2,
mnm-2, myrf-2, nhr-25, nono-1, nrde-3, nsy-1, ntl-2.1, pak-1, pbrm-1, pdi-2, pha-4, pix-1, pkn-1, plr-1, pmk-1, pmk-2, pmk-3, pqn-80, ptp-3, ptrn-1, puf-9, R03E9.2, R04A9.7, rabr-1, rho-1,
rnst-2, sax-3, sdc-1, sdn-1, sel-12, set-16, sex-1, sli-1, sma-1, sma-9, sop-2, sor-1, sox-2, spat-3, spc-1, spdl-1, sptf-1, src-1, sup-26, sup-37, swan-1, swsn-1, syd-2, syg-2, sys-1,
syx-3, tam-1, tbx-2, ten-1, tlp-1, toca-1, top-2, tsp-21, ubc-19, ubc-3, unc-130, unc-37, unc-5, unc-62, unc-84, vab-23, vab-3, vav-1, wnk-1, wrm-1, wts-1, xnp-1, zeel-1, zfp-1, ztf-11
